Organism: Homo sapiens
Source: Orphanet rare diseases and associated genes

Associated genes (1):
- ATXN10 (ataxin 10): disease-causing germline mutation(s)

Disease: Spinocerebellar ataxia type 10
Spinocerebellar ataxia type 10 (SCA10) is a subtype of type I autosomal dominant cerebellar ataxia (ADCA type I). It is characterized by slowly progressive cerebellar syndrome and epilepsy, sometimes mild pyramidal signs, peripheral neuropathy and neuropsychological disturbances.
Identifier: ORPHA:98761
Parent terms: is a Autosomal dominant cerebellar ataxia type IV
